Organism: Homo sapiens
Source: Enrichr library Elsevier Pathway Collection
Set type: genes taking part in a curated pathway
Resource: http://www.transgene.ru/disease-pathways/

Genes (65):
IFNAR2 FCGR2B PLCG2 MAPK1 PRKCB JAK2 MAPK3 TNFRSF13C MAP3K7 TRAF6 JUN MAP3K14 BIRC3 BIRC5 INPP5D RASGRF1 BANK1 RAF1 PAK1 TNFRSF13B CD79B BCL10 RAC1 NFKBIA VAV1
MAPK9 AICDA JAK1 CD40 TRAF2 IKBKB PIK3AP1 IFNAR1 BTK STAT1 MAP2K1 TNFSF13B ITPR1 IFNB1 STAT2 FOS MAP2K2 BLK MAP3K1 CASP9 FCAR MAPK14 TYK2 AKT1 MALT1
MAP2K3 CD40LG MAP3K8 NFATC2 TNFRSF17 IRF9 IFNA1 PDPK1 CD79A LYN BLNK CARD11 MAP2K7 SYK CREB1

Gene list: B-Cell Activation in Systemic Lupus Erythematosus
